# absent cochlear hair cell stereocilia

Organism: Mus musculus
Source: Mouse Genome Informatics, Mammalian Phenotype annotations of single-gene genotypes

complete absence of the nonmotile, actin-filled specialized microvilli (stereocilia) which are normally arrayed on cochlear inner and outer hair cells

Genes whose perturbation gives this phenotype (2):
- Hr (Hr, lysine demethylase and nuclear receptor corepressor): Hr<rh>/Hr<rh> PMID:10536052
- Pou4f3 (POU domain, class 4, transcription factor 3): Pou4f3<tm1Rsd>/Pou4f3<tm1Rsd> PMID:23150788; Pou4f3<tm1Xia>/Pou4f3<tm1Xia> PMID:9256502

Identifier: MP:0004526
Synonyms: absent cochlear hair cell stereocilium
Parent terms: is a abnormal cochlear hair cell stereociliary bundle morphology
